# abnormal catalase activity

Organism: Mus musculus
Source: Mouse Genome Informatics, Mammalian Phenotype annotations of single-gene genotypes

anomaly in the ability to catalyze the reaction: 2 hydrogen peroxide = O2 + 2 H2O

Genes whose perturbation gives this phenotype (2):
- Gpx1 (glutathione peroxidase 1): Gpx1<tm1Ysh>/Gpx1<tm1Ysh> PMID:8759521
- Cat (catalase): Cat<b>/Cat<b> PMID:5929246; Cat<c>/Cat<c> PMID:6058079; Cat<d>/Cat<d> PMID:6058079; 3 more

Further genes annotated to more specific terms (3):
Mir451a, Mir144, Aifm1

Identifier: MP:0011592
Synonyms: abnormal bacterial catalase-peroxidase activity; abnormal caperase activity; abnormal CAT; abnormal catalase reaction; abnormal catalase-peroxidase activity; abnormal equilase activity
Parent terms: is a abnormal peroxidase activity
Child terms with annotated genes: increased catalase activity (1); decreased catalase activity (2)
